# prde-1 (piRNA biogenesis factor prde-1)

Organism: Caenorhabditis elegans
Source: TFLink, small- and large-scale evidence

Targets (14):
- srw-61 (G-protein coupled receptors family 1 profile domain-containing protein)
- mrps-7 (Small ribosomal subunit protein uS7m)
- hrpu-1 (B30.2/SPRY domain-containing protein)
- nbet-1 (BET1 homolog)
- irld-4 (Receptor L-domain domain-containing protein)
- dld-1 (Dihydrolipoyl dehydrogenase, mitochondrial)
- ntl-11 (CCR4-NOT transcription complex subunit 11;uncharacterized protein)
- pqn-79 (Prion-like-(Q/N-rich)-domain-bearing protein)
- rpl-29 (60S ribosomal protein L29)
- unc-62 (Homeobox protein unc-62)
- ari-1.4 (Ariadne domain-containing protein;RBR-type E3 ubiquitin transferase)
- thoc-7 (THO complex subunit 7 homolog)
- zen-4 (Kinesin-like protein)
- sorb-1 (SH3 domain-containing protein;Sorbin and SH3 domain-containing protein 1 homolog)
